Organism: Xenopus laevis
Source: Alliance of Genome Resources disease annotations
Evidence codes: IEA electronic annotation

Associated genes (5):
- pklr.L (pyruvate kinase L/R L homeolog): implicated via orthology, IEA based on PKLR (Hsa)
- tnf.L (tumor necrosis factor L homeolog): implicated via orthology, IEA based on TNF (Hsa)
- pklr.S (pyruvate kinase L/R S homeolog): implicated via orthology, IEA based on PKLR (Hsa)
- tnf.S (tumor necrosis factor S homeolog): implicated via orthology, IEA based on TNF (Hsa)
- chit1.S (chitinase 1 (chitotriosidase) S homeolog): implicated via orthology, IEA based on CHIT1 (Hsa)

Further genes annotated to more specific terms (2):
psap.S, psap.L

Disease: Gaucher's disease
A sphingolipidosis characterized by deficiency of the enzyme glucocerebrosidase which results in the accumulation of harmful quantities of the glycolipid glucocerebroside throughout the body, especially within the bone marrow, spleen and liver.
Identifier: DOID:1926
Synonyms: acid beta-glucosidase deficiency; acid beta-glucosidase deficiency disease; cerebroside lipidosis syndrome; chronic Gaucher disease; Gaucher disease; Gauchers Disease
Parent terms: is a sphingolipidosis
Child terms with annotated genes: atypical Gaucher's disease due to saposin C deficiency (2)
